response to X-ray
Homo sapiens, miEAA, miRPathDB GO Biological process mature

microRNAs (17):
- hsa-miR-572
- hsa-miR-15a-5p
- hsa-miR-10b-5p
- hsa-miR-34a-5p
- hsa-miR-27a-3p
- hsa-miR-16-1-3p
- hsa-miR-106a-5p
- hsa-miR-101-3p
- hsa-miR-5572
- hsa-miR-505-5p
- hsa-miR-95-3p
- hsa-miR-206
- hsa-miR-223-3p
- hsa-miR-365a-3p
- hsa-miR-138-5p
- hsa-miR-146a-5p
- hsa-miR-5681b
